GO term: electron transfer activity
Species: Nakaseomyces glabratus CBS 138
Database: Gene Ontology annotations
Description: A molecular function representing the directed movement of electrons from one molecular entity to another, typically mediated by electron carriers or acceptors, resulting in the transfer of energy and/or the reduction-oxidation (redox) transformation of chemical species. This activity is fundamental to various biological processes, including cellular respiration and photosynthesis, as well as numerous enzymatic reactions involved in metabolic pathways.
Identifier: GO:0009055
Parent terms: is a molecular_function
Child terms with annotated genes: cytochrome-c oxidase activity (7); electron-transferring-flavoprotein dehydrogenase activity (1); quinol-cytochrome-c reductase activity (1)
Aspect: molecular function
Evidence codes: IEA electronic annotation

Genes annotated directly: enables, IEA (8):
CAGL0D01958g, CAGL0E03850g, CAGL0I06831g, CAGL0L09229g, CIR1, CYT1, cytB, SDH2

Further genes annotated to more specific terms (8):
CAGL0G06402g, CAGL0M10549g, Cgai1, Cgai2, Cgai3, COX1, COX2, COX3
